# Head

Organism: Homo sapiens
Source: miEAA, miRWalk Organs mature

microRNAs (21):
- hsa-miR-101-3p
- hsa-miR-125a-5p
- hsa-miR-135b-5p
- hsa-miR-138-5p
- hsa-miR-15a-5p
- hsa-miR-181a-5p
- hsa-miR-188-5p
- hsa-miR-200c-3p
- hsa-miR-203a-3p
- hsa-miR-204-5p
- hsa-miR-21-5p
- hsa-miR-30c-5p
- hsa-miR-30e-5p
- hsa-miR-31-3p
- hsa-miR-31-5p
- hsa-miR-34a-5p
- hsa-miR-374a-5p
- hsa-miR-489-3p
- hsa-miR-519a-3p
- hsa-miR-630
- hsa-miR-98-5p
